Organism: Dictyostelium discoideum
Source: Gene Ontology annotations
Aspect: molecular function
Evidence codes: IDA direct assay

Genes annotated directly (1):
- thg1 (tRNA-histidine guanylyltransferase 1): enables, IDA PMID:27484477

GO term: 3'-5' RNA polymerase activity
Catalysis of the reaction: nucleoside triphosphate + RNA(n) = diphosphate + RNA(n+1); the synthesis of RNA from ribonucleotide triphosphates in the presence of a nucleic acid template, via extension of the 5'-end.
Identifier: GO:0097748
Parent terms: is a RNA polymerase activity
